Foot Injuries
Rattus norvegicus, Rat Genome Database disease ontology annotations

General or unspecified injuries involving the foot.

Identifier: DOID:9002096
Synonyms: Foot Injury; Turf Toe; Turf Toes
Parent terms: is a Leg Injuries
Evidence codes: IEP expression pattern

Genes annotated directly (1):
- Il6 (interleukin 6): IEP PMID:18988309
